negative regulation of cell-substrate adhesion
Homo sapiens, Gene Ontology annotations

Any process that decreases the frequency, rate or extent of cell-substrate adhesion. Cell-substrate adhesion is the attachment of a cell to the underlying substrate via adhesion molecules.

Identifier: GO:0010812
Parent terms: is a negative regulation of cell adhesion; is a regulation of cell-substrate adhesion
Regulates: negatively regulates cell-substrate adhesion
Child terms with annotated genes: negative regulation of cell-matrix adhesion (42); negative regulation of substrate adhesion-dependent cell spreading (14)
Aspect: biological process
Evidence codes: IDA direct assay; IEA electronic annotation; IMP mutant phenotype; ISS sequence or structural similarity; NAS non-traceable author statement

Genes annotated directly (16):
- CORO2B (coronin 2B): acts upstream of or within, IDA PMID:29162887
- CX3CL1 (C-X3-C motif chemokine ligand 1): involved in, NAS (positively regulates microglial cell migration) PMID:24352739
- DMTN (dematin actin binding protein): involved in, ISS; IEA
- FZD4 (frizzled class receptor 4): involved in, IMP PMID:18156211; IEA
- FZD7 (frizzled class receptor 7): involved in, IMP PMID:18156211
- GCNT2 (glucosaminyl (N-acetyl) transferase 2 (I blood group)): involved in, IMP PMID:21750175
- MIR183 (microRNA 183): acts upstream of, IDA (occurs in trabecular meshwork cell; occurs in fibroblast of dermis) PMID:19940135
- MIR503 (microRNA 503): involved in, IDA (occurs in vein endothelial cell) PMID:21220732
- NOTCH1 (notch receptor 1): involved in, IDA PMID:16501043
- PLG (plasminogen): involved in, IDA PMID:14699093
- PTPN1 (protein tyrosine phosphatase non-receptor type 1): involved in, IEA
- PTPRO (protein tyrosine phosphatase receptor type O): involved in, ISS
- RHOA (ras homolog family member A): involved in, ISS (occurs in microglial cell; has input ITGB2; has input amyloid-beta polypeptide 42); IEA
- SPOCK1 (SPARC (osteonectin), cwcv and kazal like domains proteoglycan 1): involved in, IDA PMID:12853036
- TBCD (tubulin folding cofactor D): involved in, ISS
- WNT1 (Wnt family member 1): involved in, IDA PMID:16501043

Further genes annotated to more specific terms (50):
- ACER2 (alkaline ceramidase 2)
- ACTN4 (actinin alpha 4)
- ACVRL1 (activin A receptor like type 1)
- ADAM15 (ADAM metallopeptidase domain 15)
- AJAP1 (adherens junctions associated protein 1)
- AP1AR (adaptor related protein complex 1 associated regulatory protein)
- APOD (apolipoprotein D)
- ARHGAP6 (Rho GTPase activating protein 6)
- CAPN2 (calpain 2)
- CASK (calcium/calmodulin dependent serine protein kinase)
- CDKN2A (cyclin dependent kinase inhibitor 2A)
- CLASP2 (cytoplasmic linker associated protein 2)
- CORO1C (coronin 1C)
- CUL5 (cullin 5)
- DLC1 (DLC1 Rho GTPase activating protein)
- DUSP22 (dual specificity phosphatase 22)
- EFNA5 (ephrin A5)
- FAM107A (family with sequence similarity 107 member A)
- FBLN1 (fibulin 1)
- GBP1 (guanylate binding protein 1)
- GDPD2 (glycerophosphodiester phosphodiesterase domain containing 2)
- HOXA7 (homeobox A7)
- ITGB1BP1 (integrin subunit beta 1 binding protein 1)
- JAG1 (jagged canonical Notch ligand 1)
- KANK1 (KN motif and ankyrin repeat domains 1)
- MAP4K4 (mitogen-activated protein kinase kinase kinase kinase 4)
- MELTF (melanotransferrin)
- MIR192 (microRNA 192)
- MIR29C (microRNA 29c)
- MIR92A1 (microRNA 92a-1)
- MIR939 (microRNA 939)
- MMP12 (matrix metallopeptidase 12)
- MMP14 (matrix metallopeptidase 14)
- MYOC (myocilin)
- NEXMIF (neurite extension and migration factor)
- NF2 (NF2, moesin-ezrin-radixin like (MERLIN) tumor suppressor)
- PHLDB2 (pleckstrin homology like domain family B member 2)
- PLET1 (placenta expressed transcript 1)
- POSTN (periostin)
- PTEN (phosphatase and tensin homolog)
- RAB40C (RAB40C, member RAS oncogene family)
- RASA1 (RAS p21 protein activator 1)
- RCC2 (regulator of chromosome condensation 2)
- RNF7 (ring finger protein 7)
- SEMA3E (semaphorin 3E)
- SERPINE1 (serpin family E member 1)
- SPRY4 (sprouty RTK signaling antagonist 4)
- SRC (SRC proto-oncogene, non-receptor tyrosine kinase)
- TACSTD2 (tumor associated calcium signal transducer 2)
- THBS1 (thrombospondin 1)
